amylo-alpha-1,6-glucosidase activity
Macaca mulatta, Gene Ontology annotations

Catalysis of the hydrolysis of (1->6)-alpha-D-glucosidic branch linkages in glycogen phosphorylase limit dextrin. Limit dextrin is the highly branched core that remains after exhaustive treatment of glycogen with glycogen phosphorylase. It is formed because these enzymes cannot hydrolyze the (1->6) glycosidic linkages present.

Identifier: GO:0004135
Synonyms: amylo-1,6-glucosidase activity
Parent terms: is a alpha-glucosidase activity
Aspect: molecular function
Evidence codes: IBA biological aspect of ancestor; IEA electronic annotation

Genes annotated directly (1):
- AGL (amylo-alpha-1, 6-glucosidase, 4-alpha-glucanotransferase): enables, IEA; IBA
